familial glomangioma
Rattus norvegicus, Rat Genome Database disease ontology annotations

Identifier: DOID:7996
Parent terms: is a glomangioma
Evidence codes: ISO sequence orthology

Genes annotated directly (1):
- Glmn (glomulin, FKBP associated protein): ISO from ClinVar PMID:15689436
